Organism: Homo sapiens
Source: Harmonizome dataset KEGG Pathways
Set type: pathway
Association: protein-pathway associations from curated pathways
Measurement: association by literature curation

Genes (146):
WNT7A FRAT2 WNT8A NLK CCND2 PPP2R2A ROCK1 PORCN MAP3K7 PRKACA RHOA FZD2 TBL1Y PPP2CA SFRP2 CAMK2A APC WNT16 AXIN1 FZD9 PPP2R2C EP300 CSNK2B WNT2 RAC3
WNT9B WNT10B MYC PRKACB WNT4 CREBBP MAPK10 CCND3 WNT11 WNT5A SMAD2 WIF1 FZD1 LRP6 CSNK1E WNT3A PPP3R1 PSEN1 WNT2B RUVBL1 CSNK1A1L PRICKLE1 CCND1 PRKY CSNK1A1
NFATC1 LEF1 FZD10 WNT8B NFATC4 ROCK2 CAMK2B SOX17 TCF7L2 TCF7L1 PLCB2 DVL2 PPP3CA PPP3R2 FZD3 TBL1XR1 SFRP5 NFAT5 PPP2R2B NKD2 TCF7 CACYBP DVL1 DKK1 SFRP4
NFATC2 SMAD4 PLCB4 NFATC3 WNT3 WNT6 RAC2 CHD8 CTNNB1 WNT7B MAPK9 PLCB3 SMAD3 BTRC DKK4 WNT10A AXIN2 TBL1X CAMK2G CUL1 PPP2R1B PRKACG PPARD VANGL1 FZD8
PRKCA WNT5B JUN PPP3CB PRKCG CTBP1 SKP1 VANGL2 FZD6 PPP2R1A FBXW11 WNT1 CAMK2D DAAM2 MMP7 SENP2 FOSL1 CSNK2A1 CTNNBIP1 CSNK2A2 PRICKLE2 NKD1 MAPK8 FZD4 DVL3
APC2 SFRP1 GSK3B DAAM1 PPP3CC FZD5 FZD7 PPP2CB CER1 FRAT1 DKK2 RAC1 TP53 CXXC4 WNT9A PLCB1 RBX1 CTBP2 PRKX SIAH1 LRP5

Gene list: wnt signaling pathway
The series of molecular signals initiated by binding of a Wnt protein to a frizzled family receptor on the surface of the target cell and ending with a change in cell state. (Gene Ontology, GO_0016055)
Link: http://www.genome.jp/kegg/pathway/hsa/hsa04310.html
